decreased neocortex size
Mus musculus, Mouse Genome Informatics, Mammalian Phenotype annotations of single-gene genotypes

size reduction or truncation of the neocortex

Identifier: MP:0020069
Parent terms: is a abnormal neocortex size
Child terms with annotated genes: decreased neocortex volume (2)

Genes whose perturbation gives this phenotype (4):
- Arfgef1 (ARF guanine nucleotide exchange factor 1): Arfgef1<Gt(CSH465)Byg>/Arfgef1<Gt(CSH465)Byg> PMID:28414797
- Cep135 (centrosomal protein 135): Cep135<em1Mama>/Cep135<em1Mama> PMID:34237032; Cep135<em2Mama>/Cep135<em2Mama> PMID:34237032; Cep135<em1Mama>/Cep135<em2Mama> PMID:34237032
- Magoh (mago homolog, exon junction complex core component): Magoh<Mos2>/Magoh<+> PMID:27780844
- Pantr2 (POU domain, class 3, transcription factor 3 adjacent noncoding transcript 2): Pantr2<tm1Vlcg>/Pantr2<tm1Vlcg> PMID:24381249

Further genes annotated to more specific terms (2):
Htt, Elp2
